# early-onset vitamin B6-dependent epilepsy 1

Organism: Saccharomyces cerevisiae S288C
Source: Alliance of Genome Resources disease annotations
Evidence codes: IEA electronic annotation; IMP mutant phenotype; ISS sequence or structural similarity

A pyridoxine-dependent epilepsy that has material basis in homozygous or compound heterozygous mutation in the PLPBP gene on chromosome 8p11.23.

Associated genes (1):
- YBL036C (pyridoxal phosphate homeostasis protein): implicated, IMP PMID:37451483; ISS based on PLPBP (Hsa) PMID:30668673; ISS based on PLPBP (Hsa) PMID:37451483 | implicated via orthology, IEA based on PLPBP (Hsa)

Identifier: DOID:0080769
Synonyms: EPEO1; EPILEPSY, EARLY-ONSET, 1, VITAMIN B6-DEPENDENT; EPVB6D; PDE-PLPBP; PLPBP-RELATED CONDITION
Parent terms: is a pyridoxine-dependent epilepsy
